Organism: Homo sapiens
Source: Harmonizome dataset HMDB Metabolites of Enzymes
Set type: metabolite
Association: protein-metabolite associations by manual literature curation
Measurement: association by literature curation

Genes (15):
- GANC (glucosidase alpha, neutral C)
- HK3 (hexokinase 3)
- MTMR1 (myotubularin related protein 1)
- MTMR7 (myotubularin related protein 7)
- MTMR2 (myotubularin related protein 2)
- HK2 (hexokinase 2)
- SORD (sorbitol dehydrogenase)
- GAA (alpha glucosidase)
- SI (sucrase-isomaltase)
- MTMR6 (myotubularin related protein 6)
- HK1 (hexokinase 1)
- KHK (ketohexokinase)
- HKDC1 (hexokinase domain containing 1)
- MGAM (maltase-glucoamylase)
- PHPT1 (phosphohistidine phosphatase 1)

Set: D-Fructose
Fructose is a levorotatory monosaccharide and an isomer of glucose. Although fructose is a hexose (6 carbon sugar), it generally exists as a 5-member hemiketal ring (a furanose). (Chemical Entities of Biological Interest Ontology, CHEBI_15824)
Link: http://www.hmdb.ca/metabolites/HMDB00660
